GO term: axis elongation
Species: Mus musculus
Database: Gene Ontology annotations
Description: The developmental growth that results in the elongation of a line that defines polarity or symmetry in an anatomical structure.
Identifier: GO:0003401
Parent terms: is a developmental growth involved in morphogenesis
Child terms with annotated genes: convergent extension involved in axis elongation (8); bud dilation involved in lung branching (1); branch elongation of an epithelium (19); axis elongation involved in somitogenesis (4)
Aspect: biological process
Evidence codes: IMP mutant phenotype; ISO sequence orthology

Genes annotated directly (6):
- Ptk7 (PTK7 protein tyrosine kinase 7): acts upstream of or within, IMP PMID:20704721
- Prickle1 (prickle planar cell polarity protein 1): involved in, IMP PMID:33144400
- Nkd1 (naked cuticle 1): involved in, IMP PMID:11274398
- Lrp6 (low density lipoprotein receptor-related protein 6): acts upstream of or within, IMP PMID:19795512
- Wnt5a (WNT family member 5A): acts upstream of or within, IMP PMID:19100728; IMP PMID:19795512
- Nat8f3 (N-acetyltransferase 8 (GCN5-related) family member 3): acts upstream of or within, ISO PMID:25123547

Further genes annotated to more specific terms (27):
- Areg (amphiregulin)
- Bmp4 (bone morphogenetic protein 4)
- Esr1 (estrogen receptor 1 (alpha))
- Fgf1 (fibroblast growth factor 1)
- Fgf10 (fibroblast growth factor 10)
- Fgfr2 (fibroblast growth factor receptor 2)
- Hoxd13 (homeobox D13)
- Med1 (mediator complex subunit 1)
- Med12 (mediator complex subunit 12)
- Rdh10 (retinol dehydrogenase 10 (all-trans))
- Sfrp1 (secreted frizzled-related protein 1)
- Sfrp2 (secreted frizzled-related protein 2)
- Sfrp5 (secreted frizzled-related sequence protein 5)
- Shh (sonic hedgehog signaling molecule)
- Sox9 (SRY (sex determining region Y)-box 9)
- Spry1 (sprouty RTK signaling antagonist 1)
- Spry2 (sprouty RTK signaling antagonist 2)
- Tfap2c (transcription factor AP-2, gamma)
- Tgfb1 (transforming growth factor, beta 1)
- Tmtc3 (transmembrane and tetratricopeptide repeat containing 3)
- Tnc (tenascin C)
- Trim28 (tripartite motif-containing 28)
- Vangl2 (VANGL planar cell polarity 2)
- Wnt11 (WNT family member 11)
- Wnt3a (WNT family member 3A)
- Yap1 (yes-associated protein 1)
- Zfp568 (zinc finger protein 568)
